GO term: peroxisomal matrix
Species: Schizosaccharomyces pombe
Database: Gene Ontology annotations
Description: The volume contained within the membranes of a peroxisome; in many cells the matrix contains a crystalloid core largely composed of urate oxidase.
Identifier: GO:0005782
Synonyms: peroxisomal lumen
Parent terms: is a microbody lumen; part of peroxisome
Aspect: cellular component
Evidence codes: IBA biological aspect of ancestor; IEA electronic annotation; ISO sequence orthology; ISS sequence or structural similarity

Genes annotated directly (3):
- ctt1 (catalase A): is active in, ISO | located in, ISS; IEA
- dao1 (D-amino acid oxidase): located in, ISS
- pex7 (peroxin-7): is active in, IBA | located in, ISS; IEA

Genes annotated directly: located in, ISS; IEA (4):
pex5, hac1, pcs60, pxp2
